Organism: Bos taurus
Source: Gene Ontology annotations
Aspect: cellular component
Evidence codes: IBA biological aspect of ancestor; IEA electronic annotation; ISS sequence or structural similarity

Genes annotated directly (20):
- MTOR (mechanistic target of rapamycin kinase): colocalizes with, IEA | located in, IEA
- KLHL20 (kelch like family member 20): is active in, IBA | located in, ISS
- SUMO2 (small ubiquitin like modifier 2): located in, ISS; IEA
- TDP2 (tyrosyl-DNA phosphodiesterase 2): is active in, IBA | located in, ISS; IEA
- SENP2 (SUMO specific peptidase 2): colocalizes with, IEA
- LOC101906855 (small ubiquitin-related modifier 1-like): colocalizes with, IBA
- HIPK1 (homeodomain interacting protein kinase 1): is active in, IBA
- TERT (telomerase reverse transcriptase): colocalizes with, IEA | located in, IEA
- MAPK7 (mitogen-activated protein kinase 7): located in, IEA; ISS
- BLM (BLM RecQ like helicase): colocalizes with, IEA
- SUMO3 (small ubiquitin like modifier 3): located in, ISS; IEA
- HSF1 (heat shock transcription factor 1): located in, ISS
- NSMCE2 (NSE2 (MMS21) homolog, SMC5-SMC6 complex SUMO ligase): located in, IEA; ISS
- SUMO1 (small ubiquitin like modifier 1): colocalizes with, IBA | located in, ISS; IEA
- CALCOCO2 (calcium binding and coiled-coil domain 2): is active in, IBA
- HIPK2 (homeodomain interacting protein kinase 2): colocalizes with, IBA; IEA
- A0A3Q1M2W5: colocalizes with, IBA
- PIAS1 (protein inhibitor of activated STAT 1): colocalizes with, IEA
- CSNK2B (casein kinase 2 beta): is active in, IEA
- RSU1 (Ras suppressor protein 1): is active in, IBA

Genes annotated directly: located in, IEA (45):
A0A3Q1MFW6 A0AAA9TRL7 ANKRD2 ATR ATRX BASP1 CDK9 CHD3 CHEK2 CHFR EIF3E ELF4 HMBOX1 IKBKE ISG20 KAT6A NBN NR2C1 PARK7 PATL1 PPARGC1A PTEN RAD51 RB1 RFWD3
RGS14 RNF111 RPA2 SIRT1 SLF2 SMC5 SMC6 SPTBN4 SQSTM1 TENM2 THAP1 TOP3A TOPORS TP53 TRIM16 TRIM8 USP7 WDFY3 ZMYM2 ZNF451

Genes annotated directly: is active in, IBA | located in, IEA (5):
CASP8AP2, DAXX, HIPK3, N4BP1, PML

GO term: PML body
A class of nuclear body; they react against SP100 auto-antibodies (PML, promyelocytic leukemia); cells typically contain 10-30 PML bodies per nucleus; alterations in the localization of PML bodies occurs after viral infection.
Identifier: GO:0016605
Synonyms: ND10; PML NB; PML nuclear body
Parent terms: is a nuclear body
